normal growth on latrunculin A
Schizosaccharomyces pombe, PomBase single-locus phenotype annotations

A phenotype in which vegetative cell population growth is normal (i.e. indistinguishable from wild type) in a medium containing latrunculin A.

Identifier: FYPO:0003809
Synonyms: normal cell population growth in presence of latrunculin A; normal cell population growth on latrunculin A; normal growth on LAT-A; normal growth on LatA; normal vegetative cell population growth on latrunculin A
Parent terms: is a normal vegetative cell population growth

Genes whose perturbation gives this phenotype (5):
- rad25 (14-3-3 protein Rad25): rad25delta (deletion, cell growth assay) PMID:16085489
- mug14 (adducin, involved in actin cytoskeleton organization): mug14delta (deletion, cell growth assay) PMID:34086083
- cgs1 (cAMP-dependent protein kinase regulatory subunit Cgs1): cgs1delta (deletion, cell growth assay) PMID:30973898
- pxl1 (paxillin-like protein Pxl1): pxl1-P18A+AxxA6 (amino_acid_mutation, Not assayed or wild type, cell growth assay) PMID:35108037; pxl1-P18A (amino_acid_mutation, Not assayed or wild type, cell growth assay) PMID:35108037; pxl1-AxxA6 (amino_acid_mutation, Not assayed or wild type, cell growth assay) PMID:35108037
- dnm1 (dynamin-related GTPase Dnm1): dnm1delta (deletion, cell growth assay) PMID:19373772
